Organism: Homo sapiens
Source: miEAA, NPInter mature

microRNAs (15):
hsa-miR-664a-3p, hsa-miR-154-3p, hsa-miR-1260a, hsa-miR-668-3p, hsa-miR-568, hsa-miR-374a-3p, hsa-miR-324-3p, hsa-miR-370-3p, hsa-miR-1913, hsa-miR-224-3p, hsa-miR-1260b, hsa-miR-106a-3p, hsa-miR-3194-5p, hsa-miR-145-3p, hsa-miR-6893-3p

microRNA set: RAB27A
